Organism: Homo sapiens
Source: Gene Ontology annotations
Aspect: biological process
Evidence codes: IBA biological aspect of ancestor; IEA electronic annotation; ISS sequence or structural similarity; NAS non-traceable author statement

Genes annotated directly (11):
- ATOH1 (atonal bHLH transcription factor 1): involved in, IBA
- TGFBR1 (transforming growth factor beta receptor 1): involved in, ISS
- ASCL1 (achaete-scute family bHLH transcription factor 1): involved in, ISS; IEA
- SHH (sonic hedgehog signaling molecule): involved in, ISS
- CHRD (chordin): involved in, IEA
- PAX6 (paired box 6): involved in, NAS PMID:17291498
- ATOH7 (atonal bHLH transcription factor 7): involved in, IBA
- EPOP (elongin BC and polycomb repressive complex 2 associated protein): involved in, IBA
- ID2 (inhibitor of DNA binding 2): acts upstream of, ISS
- MYT1L (myelin transcription factor 1 like): involved in, ISS; IEA
- POU3F2 (POU class 3 homeobox 2): involved in, ISS; IEA

Further genes annotated to more specific terms (14):
ISL2, DLL1, LMO4, FOXN4, MNX1, SMAD4, MIR125A, TBR1, POU4F1, DLL4, SERTM2, JAG2, PRDM12, ISL1

GO term: neuron fate commitment
The process in which the developmental fate of a cell becomes restricted such that it will develop into a neuron.
Identifier: GO:0048663
Synonyms: neuron lineage restriction; neuronal lineage restriction
Parent terms: is a cell fate commitment; part of neuron differentiation
Child terms with annotated genes: noradrenergic neuron fate commitment (1); forebrain neuron fate commitment (1); neuron fate specification (13); inner ear receptor cell fate commitment (1); ventral spinal cord interneuron fate commitment (3)
